Gene list: MP:0003211 abnormal aorta elastic fiber morphology
Species: Mus musculus
Database: Enrichr library MGI Mammalian Phenotype 2017
Set type: genes associated with a phenotype

Genes (11):
Atp7a Csf2 Des Efemp2 Fbln5 Fbn1 Idua Ltbp4 Slc2a10 Tgfbr1 Tgfbr2
